Gene set: mitotic recombination
Species: Homo sapiens
Database: Harmonizome dataset GO Biological Process Annotations 2025
Description: The exchange, reciprocal or nonreciprocal, of genetic material between one DNA molecule and a homologous region of DNA that occurs during mitotic cell cycles. (Gene Ontology, GO_0006312)
Link: http://amigo.geneontology.org/amigo/term/GO:0006312
Set type: biological process
Association: gene-biological process associations from curated gene annotations
Measurement: association by literature curation

Genes (16):
- ERCC1 (ERCC excision repair 1, endonuclease non-catalytic subunit)
- GEN1 (GEN1 structure-specific endonuclease)
- HID1 (HID1 domain containing)
- MSH2 (mutS homolog 2)
- MSH3 (mutS homolog 3)
- NSMCE2 (NSE2 SUMO ligase component of SMC5/6 complex)
- RAD50 (RAD50 double strand break repair protein)
- RAD51 (RAD51 recombinase)
- RAD51D (RAD51 paralog D)
- RAD52 (RAD52 DNA repair protein)
- RAD54B (RAD54 homolog B)
- SMC5 (structural maintenance of chromosomes 5)
- SMC6 (structural maintenance of chromosomes 6)
- TEP1 (telomerase associated protein 1)
- TERT (telomerase reverse transcriptase)
- XRCC3 (X-ray repair cross complementing 3)
